ITGB3BP (Homo sapiens): relations recorded in curated interaction databases

ITGB3BP interacts with ABCF1 (IntAct) [PMID 16169070]; ACAP3 (IntAct) [PMID 16169070]; ACTG1 (IntAct) [PMID 16169070]; ACTN2 (BIND/BioGRID) [PMID 15604093]; AKT1S1 (IntAct) [PMID 16169070]; ALDH2 (IntAct) [PMID 16169070]; ANKRD11 (IntAct/BioGRID) [PMID 32296183]; APP (BioGRID) [PMID 21832049]; ARFIP2 (IntAct/BioGRID/HPRD) [PMID 16189514, 25416956]; ATF2 (BIND) [PMID 15546613]; ATP5MF (BioGRID) [PMID 26496610]; ATP5PF (IntAct/BioGRID) [PMID 26496610]; BAG6 (IntAct) [PMID 32814053]; C14orf119 (IntAct/BioGRID) [PMID 32296183]; C2CD5 (IntAct/BioGRID) [PMID 26496610]; CCNA2 (BioGRID/HPRD) [PMID 10673397]; CENPH (IntAct/BioGRID) [PMID 24981860]; CENPI (IntAct/BioGRID) [PMID 26496610]; CENPK (IntAct/BioGRID) [PMID 26496610]; CENPN (IntAct/BioGRID) [PMID 26496610]; CENPO (IntAct/BioGRID) [PMID 16622420, 26186194, 26496610, 28514442, 33961781]; CENPP (IntAct/BioGRID) [PMID 16622420, 26186194, 26496610, 28514442, 33961781]; CENPQ (IntAct/BioGRID) [PMID 26186194, 26496610, 28514442, 33961781]; CENPT (IntAct/BioGRID) [PMID 26496610]; CENPU (IntAct/BioGRID) [PMID 26186194, 26496610, 28514442, 33961781].
ITGB3BP interacts with CEP126 (IntAct) [PMID 16169070]; CERT1 (IntAct/BioGRID/HPRD) [PMID 16189514, 25416956, 26496610]; CNBP (IntAct/BioGRID) [PMID 28514442, 33961781]; COBLL1 (IntAct/BioGRID) [PMID 26496610]; COG1 (IntAct/BioGRID) [PMID 26496610]; CRELD1 (IntAct) [PMID 16169070]; DDX24 (IntAct/BioGRID/HPRD) [PMID 16169070]; DGCR8 (IntAct/BioGRID) [PMID 28514442]; DNALI1 (IntAct) [PMID 32814053]; E2F1 (BIND) [PMID 11799066, 11799067, 12808131, 15706352, 15731768]; E2F2 (BIND) [PMID 15706352]; E2F3 (BIND) [PMID 15706352]; E2F4 (BIND) [PMID 11799066, 11799067, 15525513, 15706352, 15782160, 15861133]; EFHC1 (IntAct/BioGRID) [PMID 32296183]; EGR2 (BIND) [PMID 11909874]; EGR3 (BIND) [PMID 11909874]; ENOX1 (IntAct) [PMID 16169070]; ESR1 (HPRD) [PMID 15254226]; FANCD2 (IntAct/BioGRID) [PMID 26496610]; FANCG (IntAct) [PMID 31515488]; FGFR3 (IntAct) [PMID 32814053]; FLNB (IntAct/BioGRID) [PMID 26496610]; FOS (IntAct) [PMID 32814053]; FOXM1 (BIND) [PMID 15654331]; FUNDC2 (IntAct) [PMID 16169070].
ITGB3BP interacts with GATM (IntAct) [PMID 32814053]; GIT1 (IntAct) [PMID 16169070]; GRB2 (IntAct) [PMID 32814053]; GTPBP3 (IntAct/BioGRID) [PMID 32296183]; HIP1 (IntAct) [PMID 16169070]; HNF4A (BIND) [PMID 14988562]; HPF1 (IntAct) [PMID 16169070]; HRAS (IntAct) [PMID 32814053]; HSF1 (IntAct) [PMID 32814053]; HSF2BP (IntAct/BioGRID) [PMID 32296183]; ITGB3 (BioGRID/HPRD) [PMID 7593198, 11864709]; ITGB5 (BioGRID/HPRD) [PMID 10579726]; JARID2 (BIND) [PMID 15542826]; JUN (BIND) [PMID 15546613]; KDM1A (IntAct/BioGRID) [PMID 23455924]; KDM5A (BIND) [PMID 15949438]; KIAA0930 (IntAct/BioGRID) [PMID 32296183]; KIFC3 (IntAct/BioGRID) [PMID 25416956, 32296183]; KLF11 (IntAct) [PMID 32814053]; LRRK2 (IntAct/BioGRID) [PMID 29513927]; LSAMP (IntAct) [PMID 32814053]; MAPK6 (IntAct/BioGRID) [PMID 21900206]; MAPK9 (IntAct/BioGRID) [PMID 32296183]; MAX (BIND) [PMID 12808131]; MBD1 (BIND) [PMID 14633992].
ITGB3BP interacts with MCM5 (IntAct/BioGRID) [PMID 26496610]; MECP2 (BIND/IntAct/BioGRID) [PMID 14633992, 28514442]; MED6 (BIND) [PMID 15808511]; MEIS2 (IntAct/BioGRID) [PMID 32296183]; MEOX2 (BioGRID) [PMID 32296183]; MRPS31 (IntAct) [PMID 16169070]; MSGN1 (IntAct/BioGRID) [PMID 32296183]; MTA1 (BIND/BioGRID/HPRD) [PMID 15254226]; MYC (BIND) [PMID 12808131]; NCBP3 (IntAct) [PMID 26382858]; NFKB1 (BioGRID/HPRD) [PMID 12244126]; NRDE2 (IntAct/BioGRID) [PMID 32296183]; NTAQ1 (IntAct/BioGRID) [PMID 32296183]; NUP58 (IntAct) [PMID 32814053]; OFD1 (IntAct) [PMID 16169070]; OS9 (IntAct) [PMID 16169070]; PARP1 (BIND) [PMID 15808511]; PBX3 (IntAct/BioGRID) [PMID 32296183]; PDHA1 (IntAct) [PMID 16169070]; PIH1D2 (IntAct/BioGRID) [PMID 25416956, 31515488, 32296183]; PIK3R3 (IntAct/BioGRID) [PMID 32296183]; PKN3 (IntAct/BioGRID) [PMID 26496610]; PKNOX1 (IntAct) [PMID 35914814]; POLA2 (IntAct) [PMID 16169070]; POLR2A (BIND) [PMID 15899964].
ITGB3BP interacts with PPHLN1 (IntAct/BioGRID) [PMID 26496610]; PSME1 (IntAct) [PMID 16169070]; RAB11A (IntAct) [PMID 32814053]; RB1 (BIND) [PMID 15949438]; RBL2 (BIND) [PMID 15525513, 15861133]; RECQL5 (IntAct/BioGRID/HPRD) [PMID 16169070]; RELA (BioGRID) [PMID 12244126]; RHOBTB1 (BIND) [PMID 15949438]; RIF1 (IntAct) [PMID 16169070]; RPL13 (BioGRID) [PMID 33961781]; RPL28 (BioGRID) [PMID 33961781]; RPL4 (BioGRID) [PMID 33961781]; RPL6 (IntAct) [PMID 16169070]; RXRA (BioGRID/HPRD) [PMID 10490654]; RXRG (BioGRID) [PMID 11713274]; SDF4 (IntAct/BioGRID) [PMID 26496610]; SMARCA4 (BIND) [PMID 15780937]; SNAPC5 (IntAct/BioGRID) [PMID 32296183]; SUOX (IntAct/BioGRID) [PMID 32296183]; SVIL (BioGRID) [PMID 20309963]; TAF1 (BIND) [PMID 12808131, 15899964, 15988478]; THRA (BIND/BioGRID) [PMID 10490654, 11713274, 15808511]; TRIML2 (IntAct/BioGRID) [PMID 32296183]; UBE2O (IntAct/BioGRID) [PMID 26496610]; UBR7 (BioGRID) [PMID 25416956].
ITGB3BP interacts with UPF3B (IntAct) [PMID 16169070]; UQCRB (IntAct) [PMID 32814053]; USHBP1 (IntAct/BioGRID) [PMID 32296183]; USP20 (BioGRID) [PMID 32296183]; USP33 (IntAct) [PMID 16169070]; WFS1 (IntAct) [PMID 16169070]; ZBTB33 (BIND) [PMID 15543138].
ITGB3BP is in a complex with CENPC (IntAct/CORUM) [PMID 14681455, 16622419, 18007590, 18097444, 36085283]; CENPH (IntAct/CORUM) [PMID 14681455, 16622419, 16622420, 18007590, 18097444, 36085283]; CENPI (IntAct/CORUM) [PMID 14681455, 16622420, 18007590, 18097444, 36085283]; CENPK (IntAct/CORUM) [PMID 14681455, 16622419, 16622420, 18007590, 18097444, 36085283]; CENPL (IntAct/CORUM) [PMID 14681455, 16622419, 16622420, 18007590, 18097444, 36085283]; CENPM (IntAct/CORUM) [PMID 14681455, 16622419, 16622420, 18007590, 18097444, 36085283]; CENPN (IntAct/CORUM) [PMID 14681455, 16622419, 16622420, 18007590, 18097444, 36085283]; CENPO (IntAct/CORUM) [PMID 14681455, 16622419, 16622420, 18007590, 18097444, 36085283]; CENPP (IntAct/CORUM) [PMID 14681455, 16622419, 16622420, 18007590, 18097444, 36085283]; CENPQ (IntAct/CORUM) [PMID 14681455, 16622419, 16622420, 18007590, 18097444, 36085283]; CENPS (IntAct/CORUM) [PMID 14681455, 16622419, 18007590, 18097444, 36085283]; CENPT (IntAct/CORUM) [PMID 14681455, 16622419, 18007590, 18097444, 36085283]; CENPU (IntAct/CORUM) [PMID 14681455, 16622419, 16622420, 18007590, 18097444, 36085283]; CENPW (IntAct) [PMID 14681455, 18007590, 18097444, 36085283]; CENPX (IntAct) [PMID 14681455, 18007590, 18097444, 36085283].